HPF1 (Saccharomyces cerevisiae): relations recorded in curated interaction databases

HPF1 interacts with NAB2 (BioGRID) [PMID 19840948]; SSA1 (IntAct) [PMID 19536198]; SSA2 (IntAct) [PMID 19536198].